Organism: Homo sapiens
Source: ChEA3 tissue library, skin
Content: genes co-expressed with the factor in samples of this tissue

Co-expressed genes (300):
AC005488.11, RPL9P16, RP11-57A24.2, PTP4A1P3, TAS2R50, CTD-2375G15.1, ZNF300P1, RP11-468H14.1, RP11-680E19.2, RP11-307F22.2, EIF4BP1, RP11-444B24.2, RP11-356O24.1, RP11-69I13.1, MTCO2P16, RP1-232L24.2, RP11-548K12.9, ZNF735, MTATP6P16, RP11-119H12.1, RP13-565O16.2, SNRPCP1, RP11-169K17.2, MTND4P14, CTC-559E9.13,
RPS6KB1, RP11-190A12.7, ZNF285, ASB9P1, RP11-257I8.1, MTND5P14, CHCHD2P3, CTD-2566J3.2, ZNF701, AADAT, RP11-33I11.3, GGN, POT1, RP11-3L10.3, CFAP91, DENND6B, H2BC16P, CCDC184, GTF2IP9, CFAP206, ALMS1, ZNF416, AMY2A, SFT2D3, AC114812.9,
PRAC1, SYDE2, ZNF675, PPP1R21, ASLP1, TTC33, RHOXF2, NECAB1, PIH1D2, GOLGA8VP, TTC21B, AQP4, HMGB1P23, RPL7L1P13, CTD-2325K12.1, RPS3AP47, SNX2, TMEM232, RNF13, ATP8A2P2, WDR41, RP5-1092L12.2, RGS22, BCLAF1, TRAPPC2P2,
SUMO1P4, RPL21P133, SLC26A5, PSMA2P2, ECT2L, EFCAB7, RPEL1, OR7E37P, SFTPA1, RP11-449H3.1, DNAJC27, MRTFB, PRDX3P4, TMTC4, RP11-129G17.2, CYCSP38, FRRS1, WDR49, NME8, RPL7P32, RP11-844P9.2, RP11-550I15.1, ZSCAN16, RP11-141C7.3, SPAG6,
EEF1A1P42, RPS20P33, MTCO1P21, RP11-434C1.6, SPDYE7P, CP, MED21, AC066692.3, ENKUR, GPRASP3, AC018641.7, MAP3K19, CENPUP2, WFDC6, OR5P1P, UQCRFS1P3, NANOGP4, RP11-255E6.5, OR7E155P, DRC1, MOSPD1, KIR2DL4, TCP11X2, PRELID3BP5, RP3-382I10.2,
C1orf87, AC074367.1, ZDHHC20P3, HNRNPDP1, CYP2C8, ANKRD66, RNFT1P2, RP4-735N21.1, DNAH6, STOML3, PLEKHG7, C11orf16, PTPRT, WDR38, DNAH9, SRSF9P1, RSPH1, MRPS36P4, RP11-548K12.4, SUMO2P17, AC006014.8, DRC7, DNAAF1, PSMA2P3, RP11-715G15.2,
CCDC187, KB-1562D12.3, CYP2B7P, CFAP99, NCAPGP2, RP11-553D4.2, CFAP77, DSCAML1, FBXO39, MUC4, MSH3, MAK, SCGB3A1, KATNBL1P6, SPDYE21, RP11-794P6.2, NUTM2F, LRGUK, PRAC2, LRRC18, SLC34A2, CFAP47, SERPINI2, CFAP210, MAX,
ERICH3, DNAH10, ATF6, FAM86HP, RP11-166B14.1, STOX1, AKAP14, RHOXF1, SAXO2, CCDC180, OR7E36P, CDHR3, PABIR1, ZSCAN5DP, PPP2R3C, TPT1P12, KIAA0825, HMGB3P7, TUBA4B, CTSE, OR8R1P, C1QTNF3, RP5-867C24.1, VWA3B, SEPTIN7P9,
PABPC1P3, ZDHHC11B, CIMIP2B, SPAG17, SPEF2, DTHD1, ARID2, EGFEM1P, MORN5, IL5RA, COX15, FAM81B, TCP11X1, CAPSL, RP11-510I6.3, TRAPPC8, CA10, RP11-1280N14.3, AC073464.11, NUS1P2, SPCS2P3, THAP12P7, ANKDD1B, RP11-311B14.1, XXBAC-B476C20.11,
OR10D1P, COQ10A, ERP27, FPGT-TNNI3K, MLLT3, MS4A15, OR52B4, RP1, CLXN, PIP5K1P2, HYDIN, RP11-886H22.1, DRC5, RAPGEF6, FANK1, RP11-565J7.1, OR4C4P, LUM, AKTIP, BBS9, ARX, SCGB1A1, MAGI3, ENPP7P2, CFAP58,
CCR10, FIGN, RP11-298C3.2, VWA3A, RP11-481N16.1, RP11-509P12.1, RFX3, RP11-366L18.1, OR52H2P, CARF, SNTN, SLC35F4, CFAP45, ORC2, RP11-30L15.4, SFTPB, CARNMT1, LRRC23, CIBAR2, SMPD4P1, KDM6A, CFAP43, BNIP2, NDNF, APPL1,
C6, PLEKHS1, SCAPER, PTEN, RPL29P3, AC006077.4, CTD-2647E9.1, TPM3P7, CNTN5, TMEM14EP, GRIK4, RP11-14C10.2, DLG3, HSP90AB3P, ZNF134, FAXC, ZNF644, PWWP2A, GRIN3B, LZTFL1, SP140, E2F8, HBP1, FOXJ1, DUSP18

Transcription factor: ZNF184 (zinc finger protein 184)
